# PRDM8 (PR/SET domain 8)

Organism: Homo sapiens
Source: ChEA3 tissue library, fibroblast
Content: genes co-expressed with the factor in samples of this tissue

Co-expressed genes (300):
ANTXR2, NCS1, TAC3, SNPH, PCBP4, PGA5, TMEM158, MAPK8IP3, IGFBPL1, ICAM5, ANXA6, NEUROG2, AKT1, GMIP, C14orf180, MGAT5, INSYN2B, MAPKAPK2, TBX2, SFTPA2, MICAL1, HSPA12A, GPRIN1, ADD1, RAB11FIP5,
PBXIP1, GLCE, DNM2, MAP1A, DBN1, ECE1, NNAT, CLIP2, RALGDS, KIF13A, ZBTB18, FAM53B, SEC61A1, LRRC10B, FAM222A, APBA2, CORO2B, NIBAN2, SYT7, PHC2, HES6, GPSM1, SLC18A3, TCHH, ZNF106,
MAP4K4, HK1, PCDHGC3, MPRIP, CNIH2, SEC24C, VIM, MAN2A1, MAP7D1, LDB1, PALM2AKAP2, NTRK1, SMAP2, IGHE, TSPAN9, RASA3, GADD45G, DRP2, GRINA, MDGA1, GNAI2, MEF2D, BIVM-ERCC5, SCN7A, PXN,
GTF3C1, C1QL1, KALRN, PPM1F, ANKS1A, ACAP3, MYCL, PPP1R18, NPTX1, ERGIC1, EXOC7, ITPRID2, COL13A1, KCTD12, GNB1, ARHGAP9, GDI1, MSN, CD4, TRIM3, TTYH2, EIF4G2, ARHGDIA, AGPAT3, ATP2B3,
PKM, GBF1, ZC3H7B, DLG4, EMILIN1, MTCL2, SCARA3, ZFTA, MMP14, EYA4, RBFOX2, FZD1, NT5E, EPHB2, USP5, SCRN1, ABHD2, KIRREL1, FJX1, ARHGAP22, ABR, FSCN1, MAP4, ZNF710, CRACDL,
TMBIM1, SNX19, MYO9B, MFAP4, RRBP1, COPA, LIMD1, DISP3, CSPG4P10, RPTOR, PCDHGB1, CALR, YKT6, PAMR1, TNFRSF18, CAPN5, CEP170B, DEFB124, CSPG4, CHPF2, CAPN2, MVP, ARHGEF25, RAB5C, PPP6R1,
TSPAN17, BPNT2, CD68, CHRNA3, CLPTM1, ZZEF1, NOTCH2, SMTN, TAOK2, FBRS, CUL7, RIN3, PI4KB, PRKACA, INF2, TIMP2, ATP2B4, CANT1, TRIM8, PXDN, BLTP2, PPP2R5B, FOXL1, GPR161, UBASH3B,
MYO18A, SCYL1, LRRC59, KCTD17, CEP170, P4HB, MAN2B2, TLE5, CDC42BPB, GPC1, DOCK4, STK39, PPP1R9B, AP2A2, SHC1, GNB2, MFN2, FMNL3, RELL1, GNS, HOMER3, KRTAP4-2, AGAP3, MTRNR2L4, FKBP10,
PLOD3, HOXB3, UBE3C, PCDHGB3, TSHZ3, NOP9, DLST, PIEZO1, USP20, RASA1, ZNF646, QSOX1, PLSCR5, KRTAP3-2, TFE3, FLNC, GIT2, PLXNA1, PI4KA, ISY1-RAB43, SCAF1, CIC, SCARB2, BCAR1, FBXO10,
ZEB1, GPR107, ECM1, SPTAN1, SUPT5H, AFF4, MYO1B, CALM3, CLMP, FAM171A1, PPARD, ZCCHC24, SEMA3F, SIPA1L3, SHANK1, DVL1, ZBTB4, TEKTIP1, GAK, CLTC, TSC22D4, PLEKHM1, SZRD1, TOM1L2, LASP1,
FAM107B, RAB35, AMPH, PI4K2A, LAMP1, SYNM, HGS, PTPRK, GAS2L1, DCAF8, SLC39A7, HNRNPUL2-BSCL2, AP1S1, ABCC1, ABHD12, LRCH4, ZSWIM8, TBC1D9, C14orf132, CMTR1, PIP5K1C, PIP4K2B, MAPK8IP1, ADGRE5, TBC1D3F,
ITGB1, NRGN, BCL2L2, LTBP1, MAST2, BTN2A2, CCND1, UBE2Z, NCEH1, SUPT6H, ITGA7, GALNT5, TOR4A, FAM168B, GALNT2, DHX38, FAT1, ARHGAP10, ITGA9, HOXB4, NECAB3, CHTF8, GNA11, TRAF7, ABLIM3
